Organism: Homo sapiens
Source: miEAA, NPInter mature

microRNAs (17):
hsa-miR-138-2-3p hsa-miR-141-3p hsa-miR-181b-3p hsa-miR-185-3p hsa-miR-18a-3p hsa-miR-18b-5p hsa-miR-200a-5p hsa-miR-200b-5p hsa-miR-200c-3p hsa-miR-205-5p hsa-miR-22-3p hsa-miR-27b-3p hsa-miR-429 hsa-miR-433-3p hsa-miR-4735-5p hsa-miR-490-3p hsa-miR-495-3p

microRNA set: CEP76
